Organism: Homo sapiens
Source: Harmonizome dataset GO Biological Process Annotations 2025
Set type: biological process
Association: gene-biological process associations from curated gene annotations
Measurement: association by literature curation

Genes (14):
HEY1 KDR TMEM100 EMP2 RAPGEF2 RTN4 ASB4 RAP1A RRAS RIN2 CEACAM1 HIF1AN CD34 HEY2

Gene list: regulation of vasculogenesis
Any process that modulates the frequency, rate or extent of vasculogenesis. (Gene Ontology, GO_2001212)
Link: http://amigo.geneontology.org/amigo/term/GO:2001212
